# CDK19 (cyclin dependent kinase 19)

Organism: Homo sapiens
Source: KEA3, STRING.bind library
Content: physical partners from STRING

Interacting proteins (61):
- APOD (apolipoprotein D)
- AZGP1 (alpha-2-glycoprotein 1, zinc-binding)
- CCNC (cyclin C)
- CCND3 (cyclin D3)
- CCNH (cyclin H)
- CCNK (cyclin K)
- CCNL1 (cyclin L1)
- CCNL2 (cyclin L2)
- CCNQ (cyclin Q)
- CCNT1 (cyclin T1)
- CCNT2 (cyclin T2)
- CDK10 (cyclin dependent kinase 10)
- CDK11A (cyclin dependent kinase 11A)
- CDK11B (cyclin dependent kinase 11B)
- CDK8 (cyclin dependent kinase 8)
- CLU (clusterin)
- CNOT2 (CCR4-NOT transcription complex subunit 2)
- CREBBP (CREB binding lysine acetyltransferase)
- EIF3F (eukaryotic translation initiation factor 3 subunit F)
- EP300 (EP300 lysine acetyltransferase)
- FAM120B (family with sequence similarity 120 member B)
- HELZ2 (helicase with zinc finger 2)
- MED1 (mediator complex subunit 1)
- MED10 (mediator complex subunit 10)
- MED11 (mediator complex subunit 11)
- MED12 (mediator complex subunit 12)
- MED12L (mediator complex subunit 12L)
- MED13 (mediator complex subunit 13)
- MED13L (mediator complex subunit 13L)
- MED14 (mediator complex subunit 14)
- MED15 (mediator complex subunit 15)
- MED16 (mediator complex subunit 16)
- MED17 (mediator complex subunit 17)
- MED18 (mediator complex subunit 18)
- MED19 (mediator complex subunit 19)
- MED20 (mediator complex subunit 20)
- MED21 (mediator complex subunit 21)
- MED22 (mediator complex subunit 22)
- MED23 (mediator complex subunit 23)
- MED24 (mediator complex subunit 24)
- MED25 (mediator complex subunit 25)
- MED26 (mediator complex subunit 26)
- MED27 (mediator complex subunit 27)
- MED28 (mediator complex subunit 28)
- MED29 (mediator complex subunit 29)
- MED30 (mediator complex subunit 30)
- MED31 (mediator complex subunit 31)
- MED4 (mediator complex subunit 4)
- MED6 (mediator complex subunit 6)
- MED7 (mediator complex subunit 7)
- MED8 (mediator complex subunit 8)
- MED9 (mediator complex subunit 9)
- MMACHC (metabolism of cobalamin associated C)
- NCOA1 (nuclear receptor coactivator 1)
- NCOA2 (nuclear receptor coactivator 2)
- NCOA3 (nuclear receptor coactivator 3)
- PIP (prolactin induced protein)
- PPARG (peroxisome proliferator activated receptor gamma)
- PPARGC1A (PPARG coactivator 1 alpha)
- RXRA (retinoid X receptor alpha)
- THRAP3 (thyroid hormone receptor associated protein 3)
